Organism: Homo sapiens
Source: miEAA, NPInter mature

microRNAs (53):
hsa-miR-1244 hsa-miR-567 hsa-miR-548d-3p hsa-miR-636 hsa-miR-195-3p hsa-miR-548f-3p hsa-miR-675-3p hsa-miR-374b-3p hsa-miR-10a-3p hsa-miR-548a-5p hsa-miR-509-3-5p hsa-miR-423-3p hsa-miR-21-3p hsa-miR-489-3p hsa-miR-126-3p hsa-miR-297 hsa-miR-27a-3p hsa-miR-3149 hsa-miR-16-2-3p hsa-miR-548c-3p hsa-miR-889-3p hsa-miR-217-5p hsa-miR-99a-3p hsa-miR-4328 hsa-miR-548a-3p
hsa-miR-210-3p hsa-miR-2113 hsa-miR-509-3p hsa-miR-1323 hsa-miR-20b-3p hsa-miR-548b-3p hsa-miR-99b-3p hsa-miR-548i hsa-miR-548o-3p hsa-miR-548h-5p hsa-miR-548g-3p hsa-miR-548e-3p hsa-miR-520f-3p hsa-miR-369-3p hsa-miR-374a-3p hsa-miR-556-3p hsa-miR-656-3p hsa-miR-10b-3p hsa-miR-590-3p hsa-miR-3163 hsa-miR-548x-3p hsa-miR-6807-3p hsa-miR-548w hsa-miR-548j-5p hsa-miR-218-1-3p
hsa-miR-425-3p hsa-miR-485-3p hsa-miR-559

microRNA set: KLHL29
